# establishment of protein localization to plasma membrane

Organism: Bos taurus
Source: Gene Ontology annotations
Aspect: biological process
Evidence codes: IEA electronic annotation

The directed movement of a protein to a specific location in a plasma membrane.

Genes annotated directly (2):
- GORASP1 (golgi reassembly stacking protein 1): involved in, IEA
- NECTIN3 (nectin cell adhesion molecule 3): involved in, IEA

Further genes annotated to more specific terms (32):
AMN, ANK3, ARFRP1, BLZF1, DYNLT1, ERBIN, GGA1, GGA2, GGA3, GOLGA7, GOLPH3L, GRIP2, KRT18, LRRC7, NSF, NSG1, PHAF1, PREPL, RAB11A, RAB26, RAB31, RAB34, RAB7A, RILPL1, RILPL2,
SCRIB, SORL1, SPTBN1, SYS1, VAMP5, VAMP7, VPS35

Identifier: GO:0061951
Parent terms: is a establishment of protein localization to membrane
Child terms with annotated genes: Golgi to plasma membrane protein transport (21); endosome to plasma membrane protein transport (9); protein transport from ciliary membrane to plasma membrane (2)
